# Non-Erosive Reflux Disease

Organism: Homo sapiens
Source: Harmonizome dataset DisGeNET Gene-Disease Associations
Set type: disease
Association: gene-disease associations curated from genetic association studies
Measurement: genetic association by data aggregation from genome-wide association and other genetic association studies

Genes (17):
- APCS (amyloid P component, serum)
- TAC1 (tachykinin precursor 1)
- SLCO6A1 (solute carrier organic anion transporter family member 6A1)
- CYP2C19 (cytochrome P450 family 2 subfamily C member 19)
- CALCA (calcitonin related polypeptide alpha)
- GSTK1 (glutathione S-transferase kappa 1)
- ATP4A (ATPase H+/K+ transporting subunit alpha)
- EIF6 (eukaryotic translation initiation factor 6)
- IL1B (interleukin 1 beta)
- SH2D1A (SH2 domain containing 1A)
- CXCL8 (C-X-C motif chemokine ligand 8)
- TRPV1 (transient receptor potential cation channel subfamily V member 1)
- OCLN (occludin)
- CA1 (carbonic anhydrase 1)
- NPDC1 (neural proliferation, differentiation and control 1)
- IL1RN (interleukin 1 receptor antagonist)
- ATP12A (ATPase H+/K+ transporting non-gastric alpha2 subunit)

Link: https://www.disgenet.org/browser/0/1/0/C2242528
